intraciliary transport particle B
Xenopus laevis, Gene Ontology annotations

The larger subcomplex of the intraciliary transport particle; characterized complexes have molecular weights around 550 kDa.

Identifier: GO:0030992
Synonyms: intraflagellar transport complex B; intraflagellar transport particle B
Parent terms: is a protein-containing complex; part of intraciliary transport particle
Aspect: cellular component
Evidence codes: IEA electronic annotation

Genes annotated directly: part of, IEA (8):
ift22.S, ift25.L, ift74.L, ift74.S, ift80.L, ift81.L, ift81.S, ift88.S
